Organism: Macaca mulatta
Source: Gene Ontology annotations
Aspect: molecular function
Evidence codes: IEA electronic annotation

Genes annotated directly (1):
- BPNT2 (3'(2'), 5'-bisphosphate nucleotidase 2): enables, IEA

GO term: 3',5'-nucleotide bisphosphate phosphatase activity
Catalysis of the reaction: 3',5'-nucleoside bisphosphate + H20 = 5'-nucleoside monophosphate + phosphate.
Identifier: GO:0097657
Parent terms: is a phosphatase activity
